Gene set: MIER1
Species: Homo sapiens
Database: Enrichr library Enrichr Submissions TF-Gene Coocurrence
Set type: genes that most often occur with a transcription factor in gene lists submitted by users
Resource: http://amp.pharm.mssm.edu/Enrichr

Genes (299):
JMJD1C CCNL1 SPTBN1 DEK FNDC3B UBE2D3 RTN4 SLC4A7 SHOC2 POLR1G ARID2 KMT2E WNK1 HOOK3 PTBP3 CTDSPL2 DDX6 CAMSAP2 HIPK3 HOOK2 ATRX IRF2BP2 SIRT1 CDKN1A TBL1XR1
SKIL ZFP91 HHAT NRIP1 GLS LIMA1 ARID4B ANKRD12 ASH1L STAT3 RERE YWHAZ MARCKS IQGAP1 FAR1 SMG1 USP34 MGA TNPO1 ELK4 LNPEP OTUD4 KLF6 DNAJB4 MIER3
FOXP1 WAC SLC38A2 HOOK1 CALU LBR RSBN1 HIPK1 SF3B1 MORC3 CLTC FOSL2 CAMTA1 SRCAP PCMTD1 OSER1 NEXN MBNL2 RANBP2 ERRFI1 SP1 ETNK1 USP15 WSB1 BRWD1
ZMIZ1 HBP1 PKN1 AKAP13 PIGU TNRC6B CHD9 REL NFIA EPRS1 ANKRD13C PHF3 NF1 ARID1A TET2 ROCK1 PTP4A2 SMARCA5 ARID5B PHIP BCLAF1 FRYL RO60 PKN2 SLMAP
NEK7 CD2AP LARP4 NBN HNRNPU PPP1R12A AFF4 RSF1 AZIN1 NSD1 MAP4K5 SMCHD1 PXDN ZC3H7A ARHGAP5 CEP350 YPEL5 ZZZ3 GDI2 MAP3K1 JUN ZRANB2 ZNF292 S100A10 TMPO
TCF12 PCM1 FNDC3A SETD2 FOS SRSF10 COLEC11 IRF1 PRRC2C PDS5B FOXN2 LUC7L3 PUM2 DST MEF2A CDKN1B MACF1 TCF4 IVNS1ABP MBNL1 PDPK1 LRIG1 CD47 STK17B RABGAP1L
MYCBP2 TAOK1 LPP KMT2C ZMYND11 KIF5B BAZ1A MYH9 DENND1B ADD3 HNRNPA2B1 DDX3X FOXO3 EFR3A NR3C1 MKLN1 BNIP3L NOTCH2 TAX1BP1 CREB1 NFIB TOP2B ATP2B1 SRSF11 CREM
ABCA1 VAMP3 GNA13 SCAF11 ASPH PTPN1 JAK2 REV3L ZFP36L1 VIM DDR2 LRRFIP1 OSBPL8 MATR3 EFNA2 SH3GLB1 RB1 PRKCSH PHF20L1 PFKFB3 MED13 NFKB1 ZNF148 TOP1 CFLAR
NCOA1 SPAG9 PIK3R1 PICALM RAB8B IL6ST CHD1 CTDSP2 VCL FCHO2 XPO1 SLC35D1 BTG1 RIF1 TRIM33 PDCD4 NIPBL GPI TRAF3 FOXO1 AHNAK STRN3 FNIP1 STAT1 STAG2
RAPGEF6 ZEB2 MAGI3 EGR1 NUFIP2 ACTR2 DNPEP NLRP6 AURKB ERBIN RBM39 ARID4A HIF1A WDR26 BMPR2 NCOA3 PHACTR2 ROCK2 BAZ2B NUCKS1 PPP1CB LCOR RB1CC1 BCL9L BHLHE40
KTN1 TPR BPTF PNISR CHD2 XRN1 CREBRF B3GNT2 PAPOLA RORA PTEN FEM1C CPEB4 DNAJA1 MCL1 TRIP12 PRP4K BBX GPBP1 CDC42SE2 EEA1 SLAIN2 TANK ARHGAP12 SON
FUBP1 RASA1 TXNIP PTPN12 PTP4A1 PRNP RICTOR CHD6 CAMK2D SERBP1 ARRDC3 LMNA CPEB2 NFAT5 TMED5 MAP3K2 GADD45A SMAD7 SP3 EPS15 BACH1 CLOCK CD44 SP100
